GO term: G protein-coupled receptor binding
Species: Saccharomyces cerevisiae S288C
Database: Gene Ontology annotations
Description: Binding to a G protein-coupled receptor.
Identifier: GO:0001664
Synonyms: G protein coupled receptor binding; G-protein coupled receptor binding
Parent terms: is a signaling receptor binding
Aspect: molecular function
Evidence codes: IEA electronic annotation

Genes annotated directly (2):
- GPA1 (guanine nucleotide-binding protein subunit alpha): enables, IEA
- GPA2 (guanine nucleotide-binding protein subunit alpha): enables, IEA
